GDP
Homo sapiens, Harmonizome dataset MW Enzyme Metabolite Associations

A purine ribonucleoside 5'-diphosphate that has formula C10H15N5O11P2. (Chemical Entities of Biological Interest Ontology, CHEBI_17552)

Link: https://www.kegg.jp/entry/C00035
Set type: metabolite
Association: protein-metabolite associations from low-throughput or high-throughput metabolomics studies
Measurement: association by data aggregation

Genes (27):
- ADSS1 (adenylosuccinate synthase 1)
- DPM2 (dolichyl-phosphate mannosyltransferase subunit 2, regulatory)
- SUCLG2 (succinate-CoA ligase GDP-forming subunit beta)
- GUK1 (guanylate kinase 1)
- DPM1 (dolichyl-phosphate mannosyltransferase subunit 1, catalytic)
- PCK2 (phosphoenolpyruvate carboxykinase 2, mitochondrial)
- PKLR (pyruvate kinase L/R)
- SUCLG1 (succinate-CoA ligase GDP/ADP-forming subunit alpha)
- NME1 (NME/NM23 nucleoside diphosphate kinase 1)
- ENTPD8 (ectonucleoside triphosphate diphosphohydrolase 8)
- SUCLA2 (succinate-CoA ligase ADP-forming subunit beta)
- NME4 (NME/NM23 nucleoside diphosphate kinase 4)
- UCKL1 (uridine-cytidine kinase 1 like 1)
- NME1-NME2 (NME1-NME2 readthrough)
- NME2 (NME/NM23 nucleoside diphosphate kinase 2)
- DPM3 (dolichyl-phosphate mannosyltransferase subunit 3, regulatory)
- CANT1 (calcium activated nucleotidase 1)
- ADSS2 (adenylosuccinate synthase 2)
- RRM1 (ribonucleotide reductase catalytic subunit M1)
- PKM (pyruvate kinase M1/2)
- UCK2 (uridine-cytidine kinase 2)
- RRM2 (ribonucleotide reductase regulatory subunit M2)
- PCK1 (phosphoenolpyruvate carboxykinase 1)
- UCK1 (uridine-cytidine kinase 1)
- RRM2B (ribonucleotide reductase regulatory TP53 inducible subunit M2B)
- ENTPD5 (ectonucleoside triphosphate diphosphohydrolase 5)
- NME6 (NME/NM23 nucleoside diphosphate kinase 6)
